Organism: Homo sapiens
Source: TFLink, small-scale evidence

Targets (2):
- FGF1 (fibroblast growth factor 1): inferred by curator [TRRUST]; PMID 22415835, 29087512
- IL5RA (interleukin 5 receptor subunit alpha): inferred by curator [TRRUST]; PMID 10330134, 10706293, 29087512

Transcription factor: RFX2 (regulatory factor X2)
